Organism: Homo sapiens
Source: Harmonizome dataset CM4AI U2OS Cell Map Protein Localization Assemblies
Set type: biological term
Association: protein-biological term associations from integrated AP-MS interactions and IF imaging
Measurement: association by data aggregation

Genes (41):
BUB1B-PAK6, DZIP1L, SPIRE1, DENND4A, MTMR3, YAP1, SASH1, PPIL2, ZBTB21, FOXO1, CRTC2, HDAC5, CDK17, CHEK1, RFXANK, RALGPS2, CEP112, PARP8, PSD3, MAPK10, PABIR2, PFKFB2, MAP3K3, WWTR1, MIIP,
FAM110A, CIC, HDAC6, SH2B3, PPM1H, VPS13D, MAP2K4, MEX3B, ATXN1, SHANK2, SH3RF3, CREB3L2, SH3BP5L, TESK2, ATXN1L, CBARP

Gene set: No annotation - 9
